Organism: Homo sapiens
Source: Enrichr
Each entry lists genes read from a pathway figure of a published paper.

DES, NPHS1, NOS3, ECD, TAFAZZIN, TIMP2, NFKB1, RAMP2 (PMC2844310 F3)
MKNK2, NF1, GRB2, PTPN5, RAF1 (PMC2844426 F4)
SMAD3, SMAD2, SMAD4, SMAD7, TGFBR1 (PMC2844640 F1)
CARS1, TF, PLTP, TRF, IRF3, LBP, HMGB1, LDLR (PMC6785648 F1)
XBP1, F11, ATF6B, ATF6, ATF4 (PMC2847412 F1)
MYC, PDK1, HIF1A, FBP1, NOX1 (PMC7851492 F1)
SHC1, CDK5, MYC, AKT1, GRB2, EGFR (PMC2849646 F3)
PAX8, BAD, PTEN, TSC2, TSC1, PDK1, MDM2, PDK2 (PMC2849843 F1)
RHEB, TSC2, TSC1, RICTOR, PDK1, MTOR (PMC2849843 F2)
ARC, NPY, MC4R, TRH, AGRP (PMC2849853 F5)
LEF1, EDA, SOX2, SHH, SOX18, DKK1, DKK2, DKK4 (PMC2850388 F7)
PNP, AHCY, PPAT, PNP2, ADA, UMPS, APRT (PMC2850427 F2)
SUZ12, PLK1, REST, TEX14, PTEN, GTSE1, TOPORS, MDM2 (PMC6470689 F1)
FURIN, HES1, HES5, RBPJ, NUMB (PMC3663255 F1)
CYLD, MAVS, TRAF6, IRF3, TRADD, TRAF3 (PMC3961361 F8)
PELP1, TBP, IGFBP1, HDAC3, DDX5, CARM1 (PMC2853417 F7)
CXCL10, TBK1, IRF3, IRF7, TLR4 (PMC2853973 F1)
RHEB, IRS2, BAD, PTEN, TSC2, TSC1, GRB2, PDK1 (PMC2854249 F2)
SYK, CD14, VAV1, TLR4, CDC42 (PMC2854673 F1)
MYD88, TRAF6, TRADD, TNF, TLR4 (PMC2855089 F2)
TDO2, QPRT, MC5R, KYNU, HAAO, ACMSD, MCHR1, KMO (PMC2855687 F1)
MST1, PTEN, PRMT1, OGT, PDK1, SIRT1 (PMC2856448 F1)
TES, H2AX, ACE, FANCA, MUTYH (PMC4987160 F4)
BCR, BIK, FAS, BAX, FADD (PMC2857326 F7)
SMO, SUFU, PTCH1, GLI2, KIF7, GLI1 (PMC7565963 F1)
CRP, FAP, IGH, CRAT, PTS (PMC2858440 F5)
MMP7, MMP14, MMP2, CDH2, CDH1, MMP9 (PMC5352388 F7)
CARS1, SART3, MUTYH, PMS2, CHFR (PMC2860235 F7)
BRSK1, BRSK2, RHEB, PTEN, TSC2, PDK1, MTOR (PMC2860937 F1)
IRS1, RHEB, IGF1, TSC2, TSC1, MTOR (PMC2861144 F2)
LATS2, LATS1, TAFAZZIN, MST1, CCN2 (PMC2861185 F2)
PPARA, GSTA4, KEAP1, PGAM5, BAX (PMC7047199 F1)
RET, NTRK1, RAP1B, PTEN, TSHR (PMC2861953 F2)
IRS2, GLP1R, PI3, PDK1, PDK2 (PMC2862093 F6)
PTH, LRP6, LRP5, LRP4, SOST, TNF (PMC5328835 F1)
CRB2, CDS1, WEE1, POLE, RFC5, HUS1, RAD17, RAD1 (PMC2864141 F1)
AR, CYP11A1, PGR, ESR2, COMT, CYP19A1, SHBG (PMC2864407 F1)
BAD, IGF1, IRS4, GRB2, SHE, IGF1R (PMC2864432 F3)
CD40, TRAF6, CD14, TLR4, RELB (PMC2864453 F1)
WRN, TOPBP1, BRCA1, ATR, RAD9A (PMC2865336 F7)

Collection: PFOCR Pathways 2023
